# Preadipocyte, Fat pad

Organism: Mus musculus
Source: CellMarker 2.0
Tissue: Fat pad
Condition: normal

Marker genes (2):
- ASC1a: experiment (PMID 34298199)
- PreA: experiment (PMID 34298199)

Cell Ontology: CL:0002334
Papers: Single cell functional genomics reveals plasticity of subcutaneous white adipose tissue (WAT) during early postnatal development. Molecular metabolism 2021 (PMID 34298199)
